PMC2603471__F1
Homo sapiens, Harmonizome dataset PFOCR Pathway Figure Associations 2024

Ageing, oxidative stress and cancer: paradigms in parallax (Pathway Figure Optical Character Recognition, )

Study: PMC2603471
Link: https://pfocr.wikipathways.org/figures/PMC2603471__F1.html
Set type: pathway
Association: protein-pathway associations extracted from figures in published literature
Measurement: association by literature curation

Genes (23):
KRT17, ABCC3, BCL2, PEG3, TAGLN, LRP2, AREG, PLN, GAL, CXCR4, PTGES, DAB2, LAMC2, PTHLH, TNC, TNF, SOD3, IGFBP5, LCN2, MMP9, TGFB1, CXCL13, TNFSF10
